autosomal recessive nonsyndromic deafness 67
Homo sapiens, Rat Genome Database disease ontology annotations

An autosomal recessive nonsyndromic deafness that is characterized by prelingual onset with severe to profound, stable hearing loss and has material basis in mutation in the LHFPL5 gene on chromosome 6p21.

Identifier: DOID:0110518
Synonyms: autosomal recessive deafness 67; AUTOSOMAL RECESSIVE NONSYNDROMIC HEARING LOSS 67; DFNB67; LHFPL5-RELATED CONDITION
Parent terms: is a autosomal recessive nonsyndromic deafness
Evidence codes: EXP inferred from experiment; IAGP association of genotype and phenotype

Genes annotated directly (1):
- LHFPL5 (LHFPL tetraspan subfamily member 5): EXP from CTD PMID:30177809; IAGP from ClinVar; IAGP from OMIM; 8 more
